microRNA set: PRRG1
Species: Homo sapiens
Database: miEAA, miRTarBase mature

microRNAs (4):
- hsa-miR-20a-5p
- hsa-miR-93-5p
- hsa-miR-106b-5p
- hsa-miR-17-5p
